Organism: Arabidopsis thaliana
Source: AGRIS AtRegNet (part 4 of 6)

DAP-seq targets, PMID 27203113, continued:
AT3G28350, MRL1, Tic20-I, AT1G43666, GLX2-1, AT5G43460, AT5G08430, AT5G62460, AT2G33320, AT1G68400, SK21, SULTR4;1, RPT5B, PP2-A5, AT5G51195, AT3G09160, AT5G45690, AT5G62950, CYP705A12, AT1G53785, GSTU25, TXR1, AT5G20940, AT3G59660, AT3G28690,
AT2G40420, AT5G05840, AT3G17080, AT1G73020, KUOX1, AT2G28060, AT2G39420, AT1G09260, AT1G56140, RD21B, ACR1, SGB1, AT4G22485, ABCI9, AT1G07200, AT1G12650, AT5G14035, AT5G38320, ACLB-1, AT2G05830, AT5G63490, AT1G33090, AT3G24675, AT1G32928, IDD4,
OPS, AT5G28910, AT1G54775, AT3G14870, CLH2, AT3G03341, AT3G09032, A/N-InvB, AT1G35500, AT3G59070, AT3G44630, AT5G43030, MIR842, AT5G58530, AT1G44608, AT1G12672, PRA1.B2, AT4G34140, AT5G06590, AT5G53500, TLP11, AT3G07690, AT5G21535, AT1G20760, AT3G05975,
AT4G01780, AT3G44035, RTFL18, AT2G13110, REF6, AT4G31100, AT1G25240, LAS1, AT3G32445, RBP45B, AT5G27010, CLE26, MYB50, AT1G72250, WNK4, ABIL2, ILR2, KCR1, PSRP4, AT3G24670, AT1G65510, AT5G45190, AT1G49440, AT3G27570, AT3G30843,
AT3G10040, AT5G50350, HDG11, AT1G28002, AT5G27606, AT2G11235, AT5G47620, NPC3, AT3G06330, AT4G21363, AT3G63320, AT4G36590, AT2G02650, AT4G14661, IBS1, BON3, AT1G03320, CYP96A8, KPL, AT1G51120, AT5G23340, GCH, AT3G15650, AT5G17760, AT5G18650,
PHO1, AT5G18710, ESC, ATCHX1, LUL4, CKX3, AT4G05550, NCED9, AAP1, AT4G26675, AT3G56277, AT5G55508, AT5G10278, AT5G54375, AT1G66130, AT5G25170, AT5G07322, CYP77B1, AT3G29420, AT1G41840, AT4G03695, AT5G62620, GulLO6, AT4G13470, AT2G14200,
AT1G17910, VPS26B, AT4G01570, AT1G77090, SCAMP3, AR791, AT3G22620, AT5G13240, AT4G26830, AT4G36850, EDS5, BZIP53, GH3.17, AT5G22720, GLR3.6, AT3G44390, AT4G32290, STM, AT1G33340, AT2G44930, GAI, AT4G07760, AT4G27050, TAP38, IGMT2,
RHM1, AT5G18840, AT1G19560, AT2G19803, AT1G19530, AT5G63220, AT3G23370, AT3G44955, AT3G28705, AT1G05930, Pol{lambda}, AT1G64355, AT5G52880, AT2G27480, AT1G72190, EMB2656, AT4G09360, NF-YB10, AT3G16220, AT2G31480, AT2G30700, CSLD5, AT2G17080, AT5G12050, AT2G20635,
AAP7, BPM1, AT5G03230, U2.3, AT2G10555, ADG1, Hsp70-2, AT2G11165, AT2G34238, AT1G05240, TAA1, AT2G24230, AT3G06070, AT1G35840, AT1G66310, AT2G05970, FAS2, HB18, AT2G31862, AT5G10750, PDF1.2c, AT5G37090, AT5G11080, AT3G50123, AT1G04425,
AT2G27680, AT1G70200, AT1G58037, FUG1, AT5G64430, DOT5, MIR408, AT3G51140, AT5G64735, AT1G72880, AT1G25430, AT5G22608, AT3G46730, AT4G31350, ARI6, AT4G21605, AT5G36296, EDA32, AT1G23330, SIGE, HCT, AT1G08315, AT5G65445, MYB31, ALB3,
AT3G23390, AT1G34360, MLH1, ZEU1, LHCB4.2, AT2G36402, RABA4a, LAC10, AT4G03540, ZIP6, VND1, BZO2H3, AT3G23310, LRB1, AT2G26500, CDF2, PUP4, ADR1, AT1G09812, SHM4, LUH, GDU6, EMB3120, CYCB1;4, APL2,
AT3G17800, AT3G07340, AT3G23510, AT5G11810, AT2G22145, AT3G57590, DI21, AT4G27640, EME1A, CID9, AT3G62460, AT3G03320, RTL1, TTN8, AT4G28370, AT1G73066, AT5G50340, AT3G24640, HCF106, AT5G07790, AT5G23280, AT1G69100, AT2G37555, AT3G54790, AT1G70185,
IRX15, AT2G01130, MLO4, AT3G60110, EMB1467, AT3G26950, AT1G30660, AT1G20470, AT4G09700, AT4G23870, LIL3:1, AT1G43690, MAF4, AT1G73950, tny, AT3G43270, AT2G25070, CIB5, bZIP44, AT3G07300, AT2G10420, AT1G27750, AT1G29740, AT1G33250, MIR396b,
AT5G07820, BRL1, AT5G24260, AACT1, AT4G31290, AT5G60730, AT5G28262, AT3G29830, AT5G17900, AT1G05670, SCN1, IIL1, RLP13, BEN1, EPS1, ERO2, AT5G34864, AT2G23070, PDLP6, FIM5, PIS1, AT1G75860, AT1G58235, AT4G27890, AT4G03590,
MPC, AT3G55070, PSD1, ARF23, HIT3, AT5G17560, AT5G56570, AT5G11027, AT2G16840, AT2G43340, AT2G13590, BXL1, AT4G08098, PRXCA, CRK20, LpxD2, AT1G55590, GASA4, AT1G03670, AT5G65500, AT1G20300, BAC2, AT1G12230, AT1G72960, SRF8,
AT5G27800, LCR49, AT5G50115, AT3G22260, HVA22E, RS2Z33, GOS12, PHT1;1, AT3G14517, WIP5, IQD5, AT5G58330, MGT3, BAT1, SYP72, CYP705A21, XTH26, PMR5, AT2G13150, AT4G32340, NRPB9A, AT3G48210, AT1G15890, IPT5, SUT2,
AT5G20860, LARP6c, AT4G39780, AT5G37070, AT2G10020, TPR1, AT4G10030, TTL4, AT3G29620, AT5G24130, AT5G25050, AT4G11876, AT5G42560, AT2G05810, AT4G32175, AT1G77992, ICDH, AT3G47260, AT2G05435, PUB19, AT5G45730, AT3G28611, AT1G51802, AT1G29380, AT4G14345,
OPT2, AFP3, AT4G32000, AT3G13740, ARR4, AT1G42570, AT1G06148, AT1G51645, AT3G31906, AT5G59050, TTL2, AT1G41855, BUB3.2, AT1G62250, AT4G13710, AT5G49260, AT5G29807, GolS4, PXY, AOX1D, AT1G43270, ALN, UBP23, AT5G37130, AT4G33130,
AT2G17055, AT1G30640, AT2G48060, RPN10, EMB3105, AT3G26614, AT5G19120, AT5G22150, DL1C, AT5G12010, AT1G76700, AT5G42430, ANAC026, RGLG3, AT1G53380, CP29, DGR1, AT3G27680, AT3G25470, AT1G29670, AT5G46660, AT5G22190, MYB101, AT1G55210, AT3G03776,
AT1G51805, PFT1, AT2G44070, AT3G47342, SWI2, bZIP6, AT1G02080, AT1G68960, AT2G03010, AT1G74860, AT2G06660, AT1G33080, AT5G25500, CID7, AT3G53890, AT4G38215, AT3G18700, RNS3, MKP1, AT1G26916, AT3G22440, AT4G29930, AT2G43250, LPAT5, AT4G08949,
AT5G51795, AT3G17400, FUM2, BGLU40, AT5G59350, AT1G19397, AT5G56810, AT3G42353, WRKY71, RS40, OFP17, MEE62, VTC2, AT3G51190, AT3G19680, AT4G10360, AIM1, LOX3, AT5G25360, AT4G39300, SDG37, ENODL15, AT1G43330, HSL2, AT4G31010,
AT3G42717, CAS1, AT3G28243, DGK3, AT2G34890, AT2G17610, AT3G04020, AT3G29170, LAC17, MYB51, AT3G10190, AT4G25170, ATH13, AT4G24860, CCT1, PHT1;2, AT2G28600, AT2G14700, AT5G60580, SKU5, AT3G44274, TEL1, AOC2, AT4G27810, SRF2,
AT5G65290, AHBP-1B, AT1G16570, AT1G50330, TET14, AT5G64850, AT5G53590, AT1G64450, AT3G61930, CAM7, AT5G19095, ATRER1A, AT2G21195, AT1G35143, NIP1, MC5, AT2G05632, AT5G64680, AT5G28935, AT1G68552, AT1G35830, AT5G13980, AT1G18740, AT5G03380, AT5G05350,
AT5G59080, AT2G40530, AT5G40630, PHYA, AT2G35680, AT1G21000, AT5G36190, AT4G23895, AT4G27415, AT1G65900, AT5G10730, AT3G29075, PTAC9, NAC080, AT1G43835, XIP1, AT5G53451, AT4G07800, AT5G57710, HERK1, NDL1, AT3G43900, Pnsl5, ATTPS6, AT1G02710,
AT1G76170, AT2G15740, AT4G15061, AT5G59105, AT4G13263, AT5G66820, bHLH104, AT2G41233, AT4G29560, AT2G17970, AT4G29000, AT4G09100, AT4G17350, MIR849, AT5G27905, ABCC4, AT5G58880, NF-YC9, MIR160b, MES3, AT1G38185, APT2, AT2G27315, MLP168, BAT5,
GYRB2, AT5G08505, AT1G29195, AT2G05645, AGL18, MRH2, AT2G31141, AT1G60320, AT4G24110, AT5G43196, PRP2, AT5G14910, AtIPCS1, WRKY66, AT5G28605, AT4G18570, AT3G21140, AT2G34620, AT1G72270, AT3G13898, AT4G02090, NPX1, AT3G11590, AT3G23690, AT2G36710,
AT1G47470, AT1G70130, AT1G34250, AT3G07920, AT5G46200, AT2G45910, STK, ANNAT2, AT1G56220, AT1G13940, AT3G44840, AT3G59930, AT5G39245, EDA9, AT1G72416, AT1G27250, TPR5, COL4, AT5G40250, ERD4, AT5G38840, BCA3, AT1G02290, BAN, AT1G30925,
EMB2769, AT4G17100, AT5G42645, MIR402, AT4G06692, AT2G19060, AT4G20760, AT2G45161, ATMYC1, IQD24, AT5G41100, AT3G54760, AT3G45490, AT3G13660, AT1G07220, AT4G17250, AT2G18140, BBX31, RPL23AB, AT1G66852, AT2G39280, AT1G18340, RD22, E12A11, AT3G13130,
AT3G06270, SERAT2;1, HCF243, AT1G22480, AT1G51355, GSTU12, MIR164b, RBP47C', MOB1-like, AT1G45231, AT1G44890, CER7, LHCB2.2, AT3G30345, AT5G03830, AT3G33530, AT5G04860, AT5G66550, BME3, ENODL19, AT1G52750, AT3G42380, EXPB2, AT3G28865, GLIP5,
RSH1, DOF2.4, AT2G42910, LOG8, SPX2, AT5G39940, AT3G03560, SUVR5, AT3G46860, AT1G12050, SCC3, AT1G12790, AT1G21070, AT5G54980, AT2G17110, SWEET1, EMB2369, EDA2, AT5G37360, AT4G14350, AT1G54120, AT2G39300, AT2G27280, ALDH2B7, IQD25,
AT4G19925, AT5G07650, HD2C, AT5G50040, AT4G22360, CHR34, CNGC14, PP2A, ACHT4, ATCSLC08, AT1G26921, PLL5, DEG13, AT5G55870, AT5G22560, AT1G79510, AT3G23200, AT4G29520, AT2G10965, RALFL26, AT3G30831, AT4G06548, PUM2, AT1G62660, ORA59,
AT5G41605, AT1G70782, BLH3, AT5G63710, CRF11, REV3, PIP5K9, AT5G57150, NAC041, TRA2, AT5G27700, HB-3, GGR, HSFB4, NAC010, AT2G32110, AT2G35290, AT3G27210, MTM1, ZFP7, AT1G27640, AT1G77780, AT5G09960, AT1G10385, MYB112,
RTFL20, OBP3, SDF2, TUB2, GPAT8, AT2G03500, AT4G28440, AT4G28840, PKT4, VAM3, AT4G34750, ACD32.1, AT1G26540, AT1G32700, AT1G34030, AT5G36223, AT1G63840, AT2G21530, AT5G39250, AT5G40970, AT4G08490, VTC5, AT3G29510, AT3G25200, AT5G49350,
TIFY8, MYB4, GRF2, PGA4, AT1G44542, AT4G22170, AT1G43940, SCY1, AT5G54950, EBS1, PAE2, AT5G03775, AT2G13930, AT2G10405, TCP4, SQS2, AT2G26050, BRCA2B, FLA11, VEL1, SEC3A, AT2G12500, MBR2, RBL2, LINC3,
FMO1, GTG2, ARK3, NLA, CKX5, AT3G29595, AT3G60730, AT1G26761, AT1G09170, ABCB6, AT3G53310, AT1G74940, AT1G26590, AT5G05530, AT3G57380, TIM50, AT3G03940, AT2G40020, AT1G48220, AT5G24000, CYSD2, AT5G61680, AT1G33700, NRAMP2, AT1G10040,
AT5G03620, AGP15, PPC1, RD19, SHV3, AT3G14860, AT3G23470, AT4G30780, RHA3A, AT4G22020, GH9B8, MYB20, AT3G59740, FPA, AT5G04045, AT1G35990, AT5G18420, AT2G30460, AT3G55677, LCR24, AT1G15740, AT1G42440, AT5G40530, AT3G15518, AT5G26673,
AT3G05990, AT1G09730, AT4G08960, CHX24, AT1G51200, AT4G06752, PHYLLO, AT5G19097, MAPKKK5, AT5G56120, AT1G33170, AT3G58877, AT4G08134, AT5G53360, AT2G38010, AT3G52285, SRFR1, FZR2, AT1G50470, AT5G01430, STIPL1, AT5G17570, AT3G13190, AT3G26490, AT1G05660,
DD18, AT1G62095, AT5G24760, AT2G12770, MOR1, AT2G24760, AO, AT2G19400, AT5G10235, AT2G46380, AT3G12020, KAS III, PIP2A, AAE18, AT4G13266, MC4, AT5G36297, AT1G18700, AT5G35796, PGLP2, AT1G62760, PGM2, NHL25, AT3G47590, IRT3,
UBP21, TKPR2, RIP2, AT4G34950, AT2G19010, AT5G17980, AT1G09575, AT1G34590, PAP12, AT1G30820, AT1G76954, NSH3, AT5G07170, AT4G36945, AT2G36730, RPD1, AT5G22850, AT3G43550, AT4G18850, AT4G27620, AT3G42792, AT4G08078, AT2G17305, AT2G16860, TCP9,
Hop1, RHS6, SUA, AT1G15230, AT4G30410, AT3G52510, WPP1, AT2G16960, AT3G51980, AT2G14950, AT2G46580, AT3G08762, AGL86, AT4G39380, AT3G56820, AT5G18160, AT1G78030, AT5G28720, AT2G25670, AT1G75530, AT1G52540, AT2G14370, FRA8, SMC6A, AT4G33080,
AT1G55700, NAC088, AT3G14431, CRF10, PK1B, AT5G59130, AT5G35416, MYB26, AT3G43146, AT1G73110, EBF1, AT5G35798, AT5G48200, AT3G11490, AT4G17810, AT3G25130, AT3G04850, AT5G59470, KCS19, AT5G01140, AT1G19470, LCR36, AT3G29152, UAP56a, IKU1,
AT5G46160, AT5G18400, SDH8, AT5G26740, iqd33, RSZ22, AT1G19840, AT4G18422, AT3G55080, LSH1, AT1G13640, AT2G35613, UDG4, AT2G20280, AT4G37445, EMB1290, AT3G25660, AT2G05750, AT4G03140, AT5G56910, AT3G29767, AT4G10060, AT2G26720, AT4G35510, AT4G07915,
AT3G59310, GSTL1, AT2G03931, AT1G44760, AT4G38900, AT1G70885, AT1G31040, AT4G26630, NRB4, AT4G39240, AT5G43720, ICK3, AT2G38180, AT5G18950, AT5G63500, eIF6A, PRA7, EDA3, RGXT3, AT2G47820, AT5G57130, AT4G12423, AT2G23940, AT3G50180, AGL103,
AT1G62290, RPL12-B, AT2G28570, AT3G62988, AT2G45340, AT2G01710, AT4G14622, SGR4, AT5G09380, AT4G12950, BCAT3, ICK5, AT4G33070, PMI15, AT5G37160, ATSERAT3;1, AtkdsA1, AT4G18380, AT5G51470, AT5G39090, TAS1C, AT1G04340, AT2G16000, USPL1, AT1G67865,
AT4G13264, AT1G07990, SMO1-1, ABCC3, AT4G19410, AT2G25730, LCR17, AT5G50805, PUM20, AT3G32391, AT4G32700, AT1G76405, AT1G22030, PAP20, AT4G13918, AT5G52990, AT2G27850, AT2G02290, GSTU19, LCR25, LigB, NTL, AT4G11680, AT2G03990, ATK5,
MT2A, AGAL2, SUS6, AT1G36890, AT4G27350, LACS9, Cand1, La2, AT3G47021, AT3G30222, AT5G44320, AT5G57123, AT5G46500, AT5G35160, SNRK2.4, HDA2, AT1G53860, IDH-IV, FIB2, CHX10, EXT4, AT1G09360, AT2G05803, ANT, AT1G08910,
PSK1, AT3G07540, AT1G29600, GA1, AT4G03380, AT5G53730, AT5G33310, AT3G62650, AT2G20780, AT4G22513, CIB1, CLE41, ATL9, AT1G05150, TIC21, HAG2, AT1G16790, PHF1, AT3G12835, AT3G57250, AT3G24465, XIF, AT4G13800, AT3G30690, ATLP-1,
emb2742, AT3G03290, DUF6, NRT1.9, AT5G21910, ABCB27, WRKY30, SUE4, AT1G59453, AT1G76250, SIP1, AT4G03610, PIP1B, PPDK, AT1G61600, RPK2, UMAMIT22, SPT, AT5G46295, YUC2, GH9C2, AT4G04315, AT2G12060, BRL3, DRP5A,
AT5G41685, UBQ10, SUF4, AT1G67480, AT4G22720, AT3G13140, AT2G23360, ECB2, AT5G15680, CYP71A16, AT2G05812, AT5G16500, GA3, AT3G57280, AT2G41225, AT2G32970, EIF4E, AT5G47060, AT5G49780, AT3G23080, AT5G06970, BGAL10, AT4G11300, AT1G51890, RKF2,
AT5G12950, AT3G29680, AT1G71680, ELF4, CAM4, AT5G09540, UMAMIT12, AT1G07135, TPX2, scpl47, AT2G05370, ASG4, AT4G37080, AT5G20700, AT1G04501, HDK, AT5G65660, AT5G28170, GEX1, AT2G15440, CAP1, CASP3, AT4G37110, CYP71A15, CUC3,
JKD, AT2G03300, AT1G21528, AT1G77800, MYB6, COL2, RH39, WRKY32, AT2G20590, AT3G59570, AT2G12462, AT3G29779, AT1G65481, CARAB-AK-LYS, AT1G80640, MAPKKK19, AT1G60970, EBF2, AT5G49530, NOV, AT3G58730, AT2G30650, TAF2, WAT1, EULS3,
AT1G53163, AT1G36020, AT5G14360, CIP1, NCED3, AT5G29015, SK20, AT4G08090, AT3G26700, XCP1, SECA2, ESP, TBL33, AT3G53170, AT4G14746, AT2G04770, AT4G17915, AT3G21610, AT2G32020, DELTA-VPE, GTA2, AT4G08054, AT5G55550, CID12, AT4G15420,
AT1G30320, AT5G45320, AT2G30695, AT5G27280, AT2G05570, AT2G25100, MSL9, AT1G23710, AT3G20155, AT5G48610, CaS, SPDS1, AT3G16280, ERF15, AT1G50950, AT2G41130, NF-YA2, AT4G37700, AT2G44800, AT5G24390, UMAMIT10, AT1G17780, PPa2, AT2G31820, AHL18,
DAN1, JAZ5, AT2G38995, AT4G32160, AT4G08280, VHA-E2, AT4G16360, AT1G09980, GB2, AT4G18425, SCL1, AT2G13690, AT1G78400, CDKB1;1, GORK, DPA4, CRK38, nPAP, AT2G39805, AT3G45430, AT2G34740, AT5G56220, AT3G42090, ATG18H, AT1G70810,
AT3G25725, AT2G31050, AT5G17100, AT5G56040, AT1G74790, VPS28-1, NKS1, AT4G29050, OCT1, AT1G45160, AT3G62580, AT2G47740, AT2G31540, AT5G65305, FAD2, NPQ6, RMA1, AT1G77746, AT3G43575, AT5G23235, AT2G29860, GSTZ2, GATA20, AATP1, AT1G68820,
AT1G67240, AT4G35680, QQT2, AT3G28580, AT4G24170, RXF26, AT3G12180, AT3G57460, AT2G38920, AT1G68570, AT2G21920, VAT1, AT3G49305, AT5G37485, WES1, CRLK2, AT1G67328, AGY1, AT5G41540, SCO3, CSLD2, AT5G37570, NADK3, AT5G10160, BLH2,
AT2G45720, AT2G01840, AT4G02910, CLV2, AREB3, AT1G42420, FEI1, AT5G35970, AT5G63700, AT2G28625, AT2G14630, MBD7, AT1G31220, PDF2.1, AT4G35120, MYB111, ATCSA-1, AT1G76110, AT3G11250, AT5G40040, AT1G16770, AT5G06360, LSH2, AT1G47435, AT1G79120,
AT1G69060, TPS9, AT5G52430, TH9, AT5G62240, EPF2, AGK2, AT2G05040, AT4G33550, RR19, AT1G12440, MEE59, FMA, CRF4, AT2G24625, AT5G18490, AT1G22160, AT4G15240, AT5G43740, AT1G26190, ATSMC2, AT1G59660, AT1G44830, AT4G23440, AT4G20730,
AT2G24545, AT5G46980, GN, AT4G08460, AT2G06830, AT1G80000, AT1G72070, AT2G06760, UBP1, AT3G08840, AT3G45480, ISPF, AT3G59540, ASF1B, AT5G28672, AT3G23160, MYB19, AT4G27980, AT3G23090, AT2G11462, AT5G34930, AT1G66290, AT5G48510, AT5G57510, AT5G48110,
GH9A4, AT2G18162, GSTU23, AT5G51880, AT3G52250, UCN, AT1G42888, AT1G29320, AT5G67090, AT3G28810, PG2, AT1G32820, AT1G12960, MEE47, WRKY35, Tudor2, AT5G63350, CYCA3;4, SCRL14, AT3G57120, AT4G06557, AT2G25482, AT1G63750, AT4G34400, NF-YC8,
GSTU10, AT5G53680, RAD50, AT1G31000, AT4G27250, AT1G74240, AT1G10455, AT1G07870, AT2G22620, PFD1, AT2G17115, AT2G10850, AGP24, AT2G37220, AT3G15300, AT5G26810, AT1G17200, AT1G03020, AT1G29715, AT5G35380, AT2G05200, AT5G05820, PIF3, scpl48, BRG3,
AT1G57700, AT5G40710, GH9B6, AT4G39630, AT5G32569, AT2G32850, AT1G60610, AT3G49220, MYB86, SAD1, AT1G72141, AT4G03926, AT4G34630, AT3G50560, AT5G13250, IBR5, AT2G22270, AT2G04620, scpl14, GUS1, AT1G03580, AT5G67000, CYP98A9, SIP1;2, AT5G46010,
AT2G29920, AT3G01930, AT3G45093, AT5G06350, AT5G28040, NUP1, AT2G39850, SOG1, PHB, ROC7, AT1G63170, AT3G29690, AT4G30830, FRS3, AT5G62140, EDA16, AT5G37875, NRT2.6, ARIA, AT4G35070, AT1G20240, AT2G05647, NTRB, AT5G62360, AOC3,
AT2G39690, AT1G71240, AT1G61667, AT1G74510, AT2G16530, SERK5, AT2G17060, SDN2, AT5G59662, CYP51G2, AT5G16360, AT5G54410, ABCG25, AT1G14518, AT1G29950, ADF5, emb1997, AT1G29700, CDT1B, AT1G06170, AT5G36990, AT3G07250, AT1G02630, CDC48, AT2G27440,
ARL2, AT5G28886, AT4G08345, AAP3, WRKY74, AT4G11590, AT2G19210, IDL5, AT4G08990, UMAMIT31, AT2G07180, AT1G77885, HAI3, AUX1, DPBF2, AT3G61947, AT2G22080, PHT3;3, AT2G37435, CLO4, IAA16, AT1G27385, AT2G40130, AT2G19780, MENG,
AT2G46200, AT3G60210, AT5G51160, AT2G23880, AGP18, UCC1, AT5G55560, AT1G43660, AT1G80520, AT3G33109, AT5G07675, AT3G57600, AT5G30390, PCR1, AT3G04545, AT1G43910, AT2G09992, AT2G04515, AT3G24700, AT1G60330, AT1G36095, AT5G53850, FLU, WNK9, AT1G24530,
HYP1, AT1G48560, MIR168b, MYB65, AT5G65687, AT1G15490, VAMP724, AT4G22490, AT5G12890, AT4G30170, SLD1, AT4G17700, AT5G56590, AT1G36670, FPF1, AT3G59340, RAC6, AT3G03000, SOB5, AT2G05020, ECT5, TAO1, AT3G43573, AT2G14770, AT5G09345,
AT4G08872, AT1G24640, DHDPS2, AOS, AGP1, AT1G78890, NADP-ME3, GSTU22, MYB46, ZIF1, AT1G53366, AT2G15170, AT4G31930, VPS20.2, AT4G24015, AT4G00840, HTA6, AT1G26610, AT5G57770, ATECP31, AT1G78010, AT3G57200, AT1G47790, AT5G26912, NAS4,
AT4G15930, RABA3, AT4G06556, AT5G36960, TSF, AT4G01030, AT4G16105, AT1G69460, AT3G24760, scpl41, AT1G73440, AT1G02370, AT2G04440, AT2G31440, AT5G52010, AT3G28980, DUR3, PFI, AT4G28930, AT1G67820, AT2G44130, MYB3R-3, AT2G33520, GP ALPHA 1, ABCE2,
AT5G57860, ALY1, CYP71B5, AT3G12730, AT4G03660, AT3G07950, AT4G00940, AT4G32970, AT4G18000, AT5G48060, UMAMIT4, AT5G35150, AT1G26900, AT4G28150, AT3G53611, AT2G26600, AT5G21280, AT5G28662, AT3G10015, AT3G16190, AT1G23230, AT3G01430, AT1G56620, SEP3, AT3G32425,
AT3G58560, GDU4, EYE, AT3G53820, AT1G53400, GulLO4, AT4G11393, AT3G32375, AT3G19230, AT5G03600, PRK3, BZIP60, AT1G38870, UNE12, BGLU22, ECA4, AT1G31940, C4H, AT1G63850, AT2G44660, AT4G08160, AT1G17680, AT5G35076, AT4G38350, AT2G19130,
MYB1, MED19A, TGH, AT4G23720, AT3G42791, ASD2, CLE11, GONST3, AT2G04675, AT1G30190, AT1G23074, AT5G15690, AT4G32105, AT2G34123, AT4G08450, CSI1, AT1G78850, AT5G44580, AT3G39230, PTM, AT5G28053, AT3G56410, CLE22, MYB305, AT4G40042,
AT1G15330, HA6, CAM8, AT3G26990, AT5G50801, CDKD1;1, RTFL8, AT3G46240, ZF3, AT4G01650, AT5G48605, LSH5, AT5G47210, AT2G15710, AT1G17830, UCP2, AT5G20165, AT4G21910, AT4G12840, AT2G15017, AT3G33172, AT5G06480, AT4G35987, ACO3, EGY1,
NAP1;1, RPT2, AT5G07400, AT1G49900, AT4G29200, AT5G18320, ATM, WRKY14, CCMH, AT5G65370, AT5G23610, AT2G29260, AT1G35950, AT2G41451, AT5G57100, AT2G03470, CB5-D, ATPMEPCRD, HAM3, ROXY2, AT5G35540, AT1G05675, AT4G37950, SAR1B, AT5G18130,
AT1G26860, AT1G11185, AT2G45360, AT5G58680, AT4G11750, UMAMIT16-psi, CYP709B1, AT4G09940, AT1G11160, RABC2b, AT1G50130, AT4G15775, MYB69, RAD51B, AT5G21378, AT3G54410, DBP1, CYP705A24, DIN10, PERK1, AT4G17670, AT1G31072, P4H13, AT1G36933, AT3G04410,
AT3G50780, AT2G03540, AT2G15250, AT2G23710, MAPKKK17, ADC2, AT2G16620, iqd2, AT1G22140, AT1G62870, AT1G75580, AT5G58610, PHOS32, AT3G56760, AT5G38960, AT1G06060, AT4G28815, AT5G41980, AT2G17525, AT3G15350, TH7, AT3G03726, AT2G20463, AT3G23760, FAP2,
MYB15, MIR399a, AT5G57120, AT4G32030, AT3G26872, AT1G10650, AT5G34945, AT4G12260, ARP1, AT1G29840, AT1G19000, AT1G69030, UBP8, AT4G30040, AT1G37120, AT5G42370, AT1G55800, EXL5, DIN9, AT4G15670, AT1G69572, AT2G15840, IP5PI, CAT2, AT1G31760,
AT4G23390, AT3G10260, TIF3B1, AT5G14510, CKX7, AT1G14640, AT1G70400, AT5G63460, AT5G41470, AT5G42640, DRD1, ATDOF4.2, AT1G42460, EMB2753, AT3G50940, NAC096, AT1G36450, AT4G01335, ATMAK3, AT2G39360, AT3G49960, KIN10, AT3G28155, AT5G28230, AT4G14320,
AT1G23920, AT4G14530, AT4G30320, AT3G29647, IRX1, AT1G67720, LCB1, MYB100, AT1G59833, HIPP27, AT2G18090, GLT1, SPPL2, AT3G29440, UBP27, AT1G77010, AT1G34040, AT1G43320, AT3G01380, AIR3, GRX480, HMT-1, AT1G33475, AT4G04440, AKN2,
AT2G48075, AT5G49680, ARABIDILLO-2, AT1G24735, RBL4, SYP71, AT1G70360, SRO3, AT1G75730, AT5G27965, NDB2, AT1G71695, AT3G02740, AT3G06920, PYR1, ACD5, MIR169f, KINESIN-13A, EXO70E1, AT2G04340, AT5G03110, PID, AT4G04360, AT1G61740, AT3G22240,
CYP87A2, AT1G66345, AT5G61140, AT2G27570, PC1, AT5G19480, AT1G26720, SAPX, AT1G57850, AT5G21105, AT2G15700, AT3G61790, AT1G19340, AT3G12210, AT5G24840, HKT1, AT2G34040, AT4G36988, MEE27, BGLU31, AT2G22795, GAMT2, BCP1, AT1G66320, TIP2,
AT1G16630, INH3, AT5G01210, AT3G14240, AT2G14850, WRKY24, GSTU15, JAZ3, PP2C74, AT3G16415, NGA3, MAML-4, UBP26, AT5G01880, AT2G27500, AT2G27935, AT2G02835, CEF, AT5G42730, SMAP2, CIPK12, BLH11, RGF7, AT4G06641, AT2G31940,
AT2G44000, ALA3, AT5G35555, AT1G20540, AT2G13060, EMB2752, AT4G09870, AT2G32450, AT3G29796, AT2G03980, AT5G28450, AT3G09630, ECHIA, AT3G44230, AT4G36180, PRE5, RIC7, AT2G37070, AT5G33405, IPS1, AT3G41345, ZIFL2, HDA05, IMK2, AT5G14370,
FAB1A, AT1G48090, KLCR3, TBL2, AT1G08940, AT2G43880, AOP3, ADS2, AT4G11560, AT5G27944, AT4G23610, AT5G54240, PLIM2b, AT5G22090, AT1G19620, NAGS2, AT5G16110, AT2G40230, AT2G21640, ABCG12, APC10, CDS5, AT5G27810, AT1G27752, AT3G54630,
TET5, AT5G04480, CCP1, ABI3, AT5G47150, IAA29, AT4G13550, UXS6, AT5G22390, AT2G02720, AT5G55270, CRK41, PYL6, EBS3, AT3G30711, ESE1, AT4G01410, MAM1, EIF4A1, AT3G26561, AT1G34095, MAPKKK6, AT4G08092, AT5G39532, AT5G56060,
AT3G07530, AT5G11470, SRP3, SUR1, AGL42, AT2G10975, AT1G13030, VAP27-2, BBM, AT5G65170, MIR834, CCB1, AT5G47130, AT5G58450, MEMB12, AT4G17370, AT1G03590, EMF1, AT3G20610, AT1G05710, BAM3, AT4G15050, TZP, AT5G47490, AT5G57060,
BGLU41, AT1G28000, ZAT6, AT2G19150, AT3G57820, NUDT22, EXPA1, AT1G77750, AT1G76590, AT1G22330, AT1G33770, AT3G24180, WRKY20, AT5G34866, MPK1, AT3G06480, AT5G42895, AT3G25450, AT3G09120, AT1G73890, AT5G32440, HMGS, AT3G48030, SNOR95, AT1G78530,
AT1G54950, NAC075, AT4G02325, SLK3, emb1441, AT4G12275, BAP2, AT5G61720, AT3G58540, MYB92, bZIP5, PFA-DSP3, AT5G09720, SAHH2, PYRB, CYP72A7, AT5G61100, AT2G12400, AT4G07664, AT3G02860, AT3G30778, AT4G21250, RVE1, AT4G16141, AT5G59960,
MIR823, GCS1, AT3G05980, CENP-C, AT5G44418, LHT7, AT1G27170, AT5G01010, CUL4, AT3G62120, HMA3, MYB7, AT1G30945, AT3G13800, AT4G01290, AT2G05760, AT2G05441, AT2G06090, AT5G10110, AT3G58330, UMAMIT8, AT1G61910, AT1G62766, AT3G06310, SCRL20,
AT2G04580, RUS6, UBP11, MOT1, AT5G38270, AT3G55930, SAMTL, AT4G13285, AT1G62790, AT5G37840, RRS1, AT2G35070, AT2G44530, GSO1, LON2, PTI1-4, AT2G28120, PLA-I{beta]2, AT2G15380, ARA-2, AT1G32337, RBOH F, AT5G26848, AT5G60980, AT1G11930,
EDD1, AT4G16410, AT5G20950, ULT1, MYB96, CRK4, AT3G05340, AT4G05170, PTAC4, ORTHL, AT2G37290, AT5G41780, XRN3, RAB7B, AT2G36520, AT2G33490, AT5G65520, ARF10, AT2G07240, AT2G18220, NEK4, APT3, AT1G29640, PHOS34, AT1G05290,
AT5G34833, AT4G08530, AT5G24190, CRK11, AT3G58600, AT2G05360, AT5G23360, AT3G05620, AT4G02370, GT2, TCP1, AT5G42610, AT4G24420, AT4G12405, BGAL7, AT3G58450, AIRP1, CW9, AT1G55690, AGO6, AT2G31271, AT2G36470, AT1G30780, AT3G62970, AT5G10890,
AT5G55340, HR1, TPD1, AT3G23970, NCRK, CYP98A3, CML42, ZIGA4, AT1G63060, FRB1, AT1G36070, NAC024, AT3G30640, AT1G32980, AT5G39865, FES1, AGL20, ABCG28, CXE5, AT1G69990, ATBRXL2, AT1G13360, AT5G51150, AT5G06260, MYB3R-5,
AT1G51035, BRX, ARI12, AT5G41612, AT4G19112, AT2G30940, AT3G18450, AT4G21140, AT5G28700, AT3G50380, AT1G31485, AT5G36015, AT5G38510, AT2G25565, AT3G43358, AT4G27510, TRIP-1, AT3G03770, AT5G59540, AT1G53645, AT4G06474, AT4G36550, AT2G44360, AT3G56600, AT5G27889,
AT1G77580, UMAMIT19, AT5G36290, TOC34, AT4G13790, AT3G28600, NUDT11, AT3G12915, CLE45, AT3G45630, CYCA2;3, AT1G18900, AT1G17345, TUB9, AT5G54090, AT5G66985, AT1G16000, GAUT12, AT4G00165, AT3G13670, AT2G47360, SHA, AT5G56460, AT4G22190, AT2G25280,
CESA5, NOA1, AT1G71900, AT5G44416, CSLE1, AT1G49360, AT3G33118, PBP1, AT5G07640, AT2G29910, SK15, GSTU3, AT5G35950, AT1G49470, AT3G18930, TPS7, MIR156a, FP6, ACHT5, MYC4, TPS1, AT1G69950, GolS3, AT3G55566, AT1G48530,
AT4G10955, AT5G33402, AT3G29460, VIP5, AT4G16850, AT5G48385, AT5G46595, MYB43, AT1G22190, PHT4;5, PIF7, HB6, emb1379, AT1G57550, AT3G25590, AT4G03300, AT1G51670, OFP7, PRA1.F4, NTMC2T5.1, AT3G26720, AT1G24420, AT4G36580, URO, AT1G20590,
AT2G10940, ACA11, AT5G43535, AT4G03460, AT5G53770, NF-YA10, AT3G47030, AT3G42660, AT3G04050, AT2G24030, AT4G29920, ENT6, FMO, BRXL4, AT5G02435, PSD3, AT5G45510, AT5G12420, AT2G20100, AT2G11870, AT1G05330, AT4G08262, PCB2, AT2G01810, ARI5

Transcription factor: DOF4.5 (AT4G21080)
